# protein localization to nuclear inner membrane

Organism: Aspergillus nidulans FGSC A4
Source: Gene Ontology annotations
Aspect: biological process
Evidence codes: IBA biological aspect of ancestor

A process in which a protein is transported to, or maintained in, a location within the nuclear inner membrane.

Genes annotated directly (2):
- ANIA_01064 (protein nup57): involved in, IBA
- ANIA_06738 (protein nup170): involved in, IBA

Identifier: GO:0036228
Parent terms: is a protein localization to membrane; is a protein localization to nuclear envelope
